Organism: Homo sapiens
Source: Harmonizome dataset GO Biological Process Annotations 2023
Set type: biological process
Association: gene-biological process associations from curated gene annotations
Measurement: association by literature curation

Genes (28):
- LOC105371242
- NTMT1 (N-terminal Xaa-Pro-Lys N-methyltransferase 1)
- FKBP1B (FKBP prolyl isomerase 1B)
- FKBP10 (FKBP prolyl isomerase 10)
- PPIAL4C (peptidylprolyl isomerase A like 4C)
- NKTR (natural killer cell triggering receptor)
- PPIC (peptidylprolyl isomerase C)
- PPWD1 (peptidylprolyl isomerase domain and WD repeat containing 1)
- PPIA (peptidylprolyl isomerase A)
- PPIAL4D (peptidylprolyl isomerase A like 4D)
- PPIAL4G (peptidylprolyl isomerase A like 4G)
- PPIE (peptidylprolyl isomerase E)
- PPIL1 (peptidylprolyl isomerase like 1)
- PPIH (peptidylprolyl isomerase H)
- P3H2 (prolyl 3-hydroxylase 2)
- PPIAL4F (peptidylprolyl isomerase A like 4F)
- PPIL6 (peptidylprolyl isomerase like 6)
- PIN1 (peptidylprolyl cis/trans isomerase, NIMA-interacting 1)
- PPIB (peptidylprolyl isomerase B)
- PPIL3 (peptidylprolyl isomerase like 3)
- OGFOD1 (2-oxoglutarate and iron dependent oxygenase domain containing 1)
- PPIAL4E (peptidylprolyl isomerase A like 4E)
- PPIG (peptidylprolyl isomerase G)
- PPIAL4A (peptidylprolyl isomerase A like 4A)
- PPID (peptidylprolyl isomerase D)
- FKBP1A (FKBP prolyl isomerase 1A)
- PPIF (peptidylprolyl isomerase F)
- FKBP7 (FKBP prolyl isomerase 7)

Gene set: peptidyl-proline modification
The modification of peptidyl-proline. (Gene Ontology, GO_0018208)
Link: http://amigo.geneontology.org/amigo/term/GO_0018208
